PMC6439317-Table 4.XLSX-NR2F6-Supplementary Table 4 Genes With Significant Correlation With NR2F6 NR2F6
Homo sapiens, Enrichr library Rummagene transcription factors

Study: PMC6439317
Set type: gene sets mined from supplementary tables of open-access papers
Resource: https://rummagene.com/

Genes (254):
SAA4, CFD, SLC17A4, SESN3, HPX, SDS, FN1, SCOC, NR1I3, HOMER1, HR, C6, GLYAT, CLEC16A, AZGP1, PRG4, HPD, CYP2C9, SLCO1B1, PBLD, MST1L, GCGR, F9, USP7, ANGPTL8,
ENTPD8, AQP9, CHRD, ASS1, VTN, TDO2, UPB1, G6PC1, CD5L, SERPING1, PON3, HAL, SLC22A7, C8A, FETUB, ENTPD5, SFTPA1, SERPINI2, FTCD, PRODH2, APOA2, CREB3L3, CIDEB, CYP2C19, NR0B2,
CST7, HSD17B13, NUPR1, FABP1, SLC27A5, SLC25A47, APOM, SIGLEC1, EPC1, AMOT, ITIH3, DOT1L, SFTPA2, LECT2, CPN2, OTC, ODAD3, ASPDH, C5, HINT2, CHD7, LCN2, HAMP, C8G, PPP1R3F,
EPS15, TFR2, FST, AHSG, FGA, PCK1, URAD, SPP2, CTSW, RILPL1, MAT1A, HABP2, SERPINF2, KNG1, INMT, BCOR, DPYS, IGFALS, C1QTNF12, HMGCS2, PSMD7, INHBA, JCHAIN, MMP7, F11,
AGXT2, TM4SF5, PROC, SERPINA1, F12, LIPC, CXCL17, TAF10, CUX2, GDAP1, TAT, MASP2, CHST13, METTL22, C1RL, MED21, INHBC, HSD17B6, ZNF32, COLEC10, MPV17L, FGB, ALDH8A1, E2F6, A1BG,
ASPG, HAPSTR1, APCS, ARHGAP35, AMBP, NR1I2, APOC3, CAV1, CYP3A5, SULT2A1, ANXA13, CYTH1, IRX3, SERPINA7, CAMK2D, IGFBP1, LBP, PROZ, CYP8B1, ATP8B3, CLDN2, ITIH1, MARCO, SERPINA11, APOA4,
NTN5, PCMTD1, DLG1, TMPRSS6, PSMD10, AGMAT, ASGR2, SIGLECL1, GOLT1A, MIDEAS, SLC17A2, TRIM24, LRG1, AKR1C2, UGT1A6, AGXT, CES1, AOC1, LZTR1, CYP1A2, SIGLEC24P, ASGR1, HAO2, IGF1, SLCO1B7,
NRIP1, CXCL1, ASPN, CXCL2, FMO3, PLG, C9, GC, SERPINA5, ALB, GOLM1, FOS, UBE2L6, AKR1C3, BCL6, MST1, F2, PLA2G12B, AKR1C4, OIT3, F5, SERPINA6, TSKU, SLC39A5, GYS2,
CPS1, APOB, HAAO, ERLN, HRG, AFM, CXCL3, CDHR5, GDF2, C2, IGFBP4, UFL1, ACSM3, SLC67A1, VSIG4, ZNF423, F10, ASPH, LEAP2, NDUFS1, NEURL1, PM20D2, SLC4A1, F13B, TIPARP,
FGL1, MBL2, ADTRP, CYP4A11, FMO1, SLC51B, ASNSD1, FGF21, SERPINC1, FGG, TRIM45, AQP8, CHIA, APOF, MMP9, APOA5, SLCO1B3, IL7, CYP7A1, TMEM86B, SLC45A2, AKR1C1, CYP4A22, CES1P1, APOH,
TTR, RDH16, SLC22A1, CYP2C18
